Organism: Homo sapiens
Source: Harmonizome dataset PID Pathways
Set type: pathway
Association: protein-pathway associations from curated pathways
Measurement: association by literature curation

Genes (63):
- B2M (beta-2-microglobulin)
- BRAF (B-Raf proto-oncogene, serine/threonine kinase)
- CD247 (CD247 molecule)
- CD3D (CD3 delta subunit of T-cell receptor complex)
- CD3E (CD3 epsilon subunit of T-cell receptor complex)
- CD3G (CD3 gamma subunit of T-cell receptor complex)
- CD8A (CD8 subunit alpha)
- CD8B (CD8 subunit beta)
- EGR1 (early growth response 1)
- EGR4 (early growth response 4)
- ELK1 (ETS transcription factor ELK1)
- EOMES (eomesodermin)
- FASLG (Fas ligand)
- FOS (Fos proto-oncogene, AP-1 transcription factor subunit)
- FOSL1 (FOS like 1, AP-1 transcription factor subunit)
- GZMB (granzyme B)
- HLA-A (major histocompatibility complex, class I, A)
- HRAS (HRas proto-oncogene, GTPase)
- IFNA10 (interferon alpha 10)
- IFNA14 (interferon alpha 14)
- IFNA16 (interferon alpha 16)
- IFNA17 (interferon alpha 17)
- IFNA2 (interferon alpha 2)
- IFNA21 (interferon alpha 21)
- IFNA4 (interferon alpha 4)
- IFNA5 (interferon alpha 5)
- IFNA6 (interferon alpha 6)
- IFNA7 (interferon alpha 7)
- IFNA8 (interferon alpha 8)
- IFNAR1 (interferon alpha and beta receptor subunit 1)
- IFNAR2 (interferon alpha and beta receptor subunit 2)
- IFNG (interferon gamma)
- IL2 (interleukin 2)
- IL2RA (interleukin 2 receptor subunit alpha)
- IL2RB (interleukin 2 receptor subunit beta)
- IL2RG (interleukin 2 receptor subunit gamma)
- JUN (Jun proto-oncogene, AP-1 transcription factor subunit)
- JUNB (JunB proto-oncogene, AP-1 transcription factor subunit)
- MAP2K1 (mitogen-activated protein kinase kinase 1)
- MAP2K2 (mitogen-activated protein kinase kinase 2)
- MAPK1 (mitogen-activated protein kinase 1)
- MAPK3 (mitogen-activated protein kinase 3)
- MAPK8 (mitogen-activated protein kinase 8)
- MAPK9 (mitogen-activated protein kinase 9)
- NFATC1 (nuclear factor of activated T cells 1)
- NFATC2 (nuclear factor of activated T cells 2)
- NFATC3 (nuclear factor of activated T cells 3)
- NRAS (NRAS proto-oncogene, GTPase)
- PPP3CA (protein phosphatase 3 catalytic subunit alpha)
- PPP3CB (protein phosphatase 3 catalytic subunit beta)
- PPP3R1 (protein phosphatase 3 regulatory subunit B, alpha)
- PRF1 (perforin 1)
- PRKCA (protein kinase C alpha)
- PRKCB (protein kinase C beta)
- PRKCE (protein kinase C epsilon)
- PRKCQ (protein kinase C theta)
- PTPN7 (protein tyrosine phosphatase non-receptor type 7)
- RAF1 (Raf-1 proto-oncogene, serine/threonine kinase)
- STAT4 (signal transducer and activator of transcription 4)
- TNF (tumor necrosis factor)
- TNFRSF18 (TNF receptor superfamily member 18)
- TNFRSF4 (TNF receptor superfamily member 4)
- TNFRSF9 (TNF receptor superfamily member 9)

Set: Downstream signaling in naïve CD8+ T cells
